# purine nucleobase metabolic process

Organism: Xenopus tropicalis
Source: Gene Ontology annotations
Aspect: biological process
Evidence codes: IBA biological aspect of ancestor; IEA electronic annotation

The chemical reactions and pathways involving purine nucleobases, one of the two classes of nitrogen-containing ring compounds found in DNA and RNA, which include adenine and guanine.

Genes annotated directly (3):
- ttr (transthyretin): involved in, IBA
- vcl (vinculin): involved in, IBA
- urah (urate (5-hydroxyiso-) hydrolase): acts upstream of or within, IEA | involved in, IBA

Further genes annotated to more specific terms (12):
ada, ada.2, aprt, gart, gda, hprt1, LOC100485140, LOC100498039, ppat, uox, XB5950266, xdh

Identifier: GO:0006144
Synonyms: purine base metabolic process; purine base metabolism
Parent terms: is a nucleobase metabolic process; is a purine-containing compound metabolic process
Child terms with annotated genes: purine nucleobase catabolic process (5); purine nucleobase biosynthetic process (7); adenine metabolic process (3); guanine metabolic process (2); hypoxanthine metabolic process (3); xanthine metabolic process (1)
